Gene set: Keratoconus
Species: Homo sapiens
Database: Enrichr library Jensen DISEASES
Set type: genes associated with a disease
Resource: http://diseases.jensenlab.org/

Genes (45):
- ACP2 (acid phosphatase 2, lysosomal)
- AIPL1 (AIP like 1 HSP90 co-chaperone)
- BANP (BTG3 associated nuclear protein)
- CHST6 (carbohydrate sulfotransferase 6)
- COL4A3 (collagen type IV alpha 3 chain)
- COL4A4 (collagen type IV alpha 4 chain)
- COL5A1 (collagen type V alpha 1 chain)
- COL8A2 (collagen type VIII alpha 2 chain)
- CST1 (cystatin SN)
- CYLC1 (cylicin 1)
- DDT (D-dopachrome tautomerase)
- DHX9 (DExH-box helicase 9)
- DOCK9 (dedicator of cytokinesis 9)
- DPT (dermatopontin)
- FAN1 (FANCD2 and FANCI associated nuclease 1)
- FBXO7 (F-box protein 7)
- FLNA (filamin A)
- FNDC3B (fibronectin type III domain containing 3B)
- GREM2 (gremlin 2, DAN family BMP antagonist)
- IFITM2 (interferon induced transmembrane protein 2)
- KC6 (keratoconus gene 6)
- KERA (keratocan)
- KRT12 (keratin 12)
- LCN12 (lipocalin 12)
- LINC00597 (long independently transcribed non-coding RNA 597)
- LNX1 (ligand of numb-protein X 1)
- LOX (lysyl oxidase)
- MINAR1 (membrane integral NOTCH2 associated receptor 1)
- MIR184 (microRNA 184)
- MPDZ (multiple PDZ domain crumbs cell polarity complex component)
- NBL1 (NBL1, DAN family BMP antagonist)
- PBK (PDZ binding kinase)
- PRDM5 (PR/SET domain 5)
- PROB1 (proline rich basic protein 1)
- RAB3GAP1 (RAB3 GTPase activating protein catalytic subunit 1)
- RADIL (Rap associating with DIL domain)
- RNF113B (ring finger protein 113B)
- SPSB1 (splA/ryanodine receptor domain and SOCS box containing 1)
- TBC1D2B (TBC1 domain family member 2B)
- TGFBI (transforming growth factor beta induced)
- TIMP1 (TIMP metallopeptidase inhibitor 1)
- TRARG1 (trafficking regulator of GLUT4 (SLC2A4) 1 (gene/pseudogene))
- TWIST1 (twist family bHLH transcription factor 1)
- VSX1 (visual system homeobox 1)
- ZNF469 (zinc finger protein 469)
